Organism: Homo sapiens
Source: miEAA, miRWalk GO mature

microRNAs (19):
hsa-miR-1-3p, hsa-miR-100-5p, hsa-miR-107, hsa-miR-124-3p, hsa-miR-155-5p, hsa-miR-15a-5p, hsa-miR-17-5p, hsa-miR-183-5p, hsa-miR-19b-3p, hsa-miR-26b-5p, hsa-miR-298, hsa-miR-29a-3p, hsa-miR-29b-3p, hsa-miR-29c-3p, hsa-miR-30a-5p, hsa-miR-328-3p, hsa-miR-562, hsa-miR-7-5p, hsa-miR-9-5p

microRNA set: GO0050435 beta amyloid metabolic process
